fatty acid metabolic process
Arabidopsis thaliana, Gene Ontology annotations

The chemical reactions and pathways involving fatty acids, aliphatic monocarboxylic acids liberated from naturally occurring fats and oils by hydrolysis.

Identifier: GO:0006631
Synonyms: fatty acid metabolism
Parent terms: is a lipid metabolic process; is a monocarboxylic acid metabolic process
Child terms with annotated genes: very long-chain fatty acid metabolic process (52); long-chain fatty acid metabolic process (74); fatty acid biosynthetic process (152); fatty acid catabolic process (41); lipoate metabolic process (2); lipoxygenase pathway (4); fatty acid oxidation (38); unsaturated fatty acid metabolic process (27); short-chain fatty acid metabolic process (3); medium-chain fatty acid metabolic process (2)
Aspect: biological process
Evidence codes: IBA biological aspect of ancestor; IDA direct assay; IEA electronic annotation; IGI genetic interaction; IMP mutant phenotype; ISS sequence or structural similarity; TAS traceable author statement

Genes annotated directly (28):
- ALPHA DOX2 (alpha dioxygenase): acts upstream of or within, IDA PMID:19759339
- AT3G02630 (Plant stearoyl-acyl-carrier-protein desaturase family protein): acts upstream of or within, IMP PMID:28791041 | involved in, IEA; IBA
- AT3G48460 (GDSL-like Lipase/Acylhydrolase superfamily protein): acts upstream of or within, IMP PMID:28510842
- AT4G11030 (AMP-dependent synthetase and ligase family protein): involved in, TAS PMID:12177484; IEA
- CJD1 (Chloroplast J-like domain 1): acts upstream of or within, IMP PMID:22028775
- CYP86A1 (cytochrome P450, family 86, subfamily A, polypeptide 1): acts upstream of or within, IDA PMID:15709153 | involved in, IBA
- CYP86A2 (cytochrome P450, family 86, subfamily A, polypeptide 2): acts upstream of or within, IDA PMID:15709153 | involved in, IBA
- CYP86A4 (cytochrome P450, family 86, subfamily A, polypeptide 4): acts upstream of or within, IDA PMID:15709153 | involved in, IBA
- CYP86A7 (cytochrome P450, family 86, subfamily A, polypeptide 7): acts upstream of or within, IDA PMID:15709153 | involved in, IBA
- CYP86A8 (cytochrome P450, family 86, subfamily A, polypeptide 8): acts upstream of or within, IDA PMID:15709153 | involved in, IBA
- FAP1 (Chalcone-flavanone isomerase family protein): acts upstream of or within, IMP PMID:22622584 | involved in, IBA
- FAP3 (Chalcone-flavanone isomerase family protein): acts upstream of or within, IMP PMID:22622584 | involved in, IBA
- HB2 (hemoglobin 2): acts upstream of or within, IMP PMID:21205621
- HPL1 (hydroperoxide lyase 1): acts upstream of or within, ISS PMID:16258015
- LACS1 (AMP-dependent synthetase and ligase family protein): involved in, TAS PMID:12177484; IEA
- LACS2 (long-chain acyl-CoA synthetase 2): involved in, TAS PMID:12177484; IEA
- LACS3 (AMP-dependent synthetase and ligase family protein): involved in, TAS PMID:12177484; IEA
- LACS4 (AMP-dependent synthetase and ligase family protein): involved in, TAS PMID:12177484; IEA
- LACS6 (long-chain acyl-CoA synthetase 6): involved in, TAS PMID:12177484; IEA
- LACS7 (long-chain acyl-CoA synthetase 7): involved in, TAS PMID:12177484; IEA
- LACS8 (AMP-dependent synthetase and ligase family protein): involved in, TAS PMID:12177484; IEA
- LACS9 (long chain acyl-CoA synthetase 9): acts upstream of or within, TAS PMID:12177484 | involved in, IEA
- MGD2 (monogalactosyldiacylglycerol synthase 2): acts upstream of or within, IGI with MGDC PMID:18808455
- MGDC (monogalactosyldiacylglycerol synthase type C): acts upstream of or within, IGI with MGD2 PMID:18808455; IMP PMID:18808455
- NPQ1 (non-photochemical quenching 1): acts upstream of or within, IGI with VTE1 PMID:16258032
- PLDALPHA1 (phospholipase D alpha 1): acts upstream of or within, TAS PMID:11239826; IMP PMID:17565616
- SSI2 (Plant stearoyl-acyl-carrier-protein desaturase family protein): acts upstream of or within, IMP PMID:11481500; IDA PMID:19716420 | involved in, IEA; IBA
- VTE1 (tocopherol cyclase, chloroplast / vitamin E deficient 1 (VTE1) / sucrose export defective 1 (SXD1)): acts upstream of or within, IGI with NPQ1 PMID:16258032

Genes annotated directly: involved in, IEA (20):
- ACX1 (acyl-CoA oxidase 1)
- ACX2 (acyl-CoA oxidase 2)
- ACX3 (acyl-CoA oxidase 3)
- ACX5 (acyl-CoA oxidase 5)
- ACX6 (acyl-CoA oxidase 6)
- AIM1 (Enoyl-CoA hydratase/isomerase family)
- AOS (allene oxide synthase)
- AT1G01710 (acyl-CoA thioesterase II)
- AT1G62190 (Kua-ubiquitin conjugating enzyme hybrid localization domain-containing protein)
- AT2G22890 (Kua-ubiquitin conjugating enzyme hybrid localization domain-containing protein)
- AT3G06690 (putative acyl-coenzyme A oxidase)
- AT3G15290 (3-hydroxyacyl-CoA dehydrogenase family protein)
- AT4G00520 (Acyl-CoA thioesterase family protein)
- FADA (fatty acid desaturase A)
- HAOX1 (Aldolase-type TIM barrel family protein)
- KAT5 (peroxisomal 3-keto-acyl-CoA thiolase 2)
- MFP2 (multifunctional protein 2)
- PAHX (phytanoyl-CoA dioxygenase (PhyH) family protein)
- PKT3 (peroxisomal 3-ketoacyl-CoA thiolase 3)
- PKT4 (peroxisomal 3-ketoacyl-CoA thiolase 4)

Genes annotated directly: involved in, IBA (32):
AAE13, AAE14, AAE3, ACBP3, ACBP6, AT1G61850, AT2G07640, AT3G45770, AT5G08250, CYP704A1, CYP704A2, CYP704B1, CYP86B1, CYP86C1, CYP86C2, CYP86C4, CYP94B2, CYP94C1, CYP94D1, CYP94D2, CYP96A1, CYP96A10, CYP96A11, CYP96A12, CYP96A13,
CYP96A15, CYP96A2, CYP96A3, CYP96A4, CYP96A5, CYP96A8, SDRB

Genes annotated directly: involved in, IEA; IBA (5):
- AT3G02610 (plant stearoyl-acyl-carrier desaturase family protein)
- AT3G02620 (Plant stearoyl-acyl-carrier-protein desaturase family protein)
- AT5G16230 (Plant stearoyl-acyl-carrier-protein desaturase family protein)
- AT5G16240 (Plant stearoyl-acyl-carrier-protein desaturase family protein)
- FTM1 (Plant stearoyl-acyl-carrier-protein desaturase family protein)

Further genes annotated to more specific terms (196):
TT2, MES6, SCP2, ADS4, MES19, ELI3-1, PAS2, ACP3, AT5G51830, KCS13, CAC1, KCS4, ACP1, KCS1, AT4G13840, FAB1, PEX13, MES9, IBR10, SSE1, AT4G08850, ETFBETA, AT4G04320, MTACP-1, AT1G52670,
FAD5, AT1G06120, MES7, MES17, PEX4, AT3G06470, JAR1, FAD6, AT1G07380, AT1G24360, KCS16, MES3, AOC3, MES10, AOC1, AT2G31690, AT5G60335, AT1G06360, ST2A, KCS12, AT1G70480, AT5G02890, AT1G06100, MES1, KCS7,
ACLA-1, KCR1, AT3G23840, GPAT9, KCS8, PNC1, CHAT, KCS20, ACP2, DGL, CYP77B1, LOX4, KCS21, EMB3147, KCS17, AT2G14060, NADP-ME4, MES16, ACC2, MES14, RD20, KCS2, ACOS5, AT5G17380, AT4G19010,
PEX12, AT5G44585, WSD1, AOC2, KAS III, AT4G16800, BAT1, MES15, ABCD1, KCS9, ACL, ACP4, KCS19, CER2, MYB30, KCS10, IBR3, mtACP2, AT3G06460, MOD1, PDH-E1 BETA, CYP703A2, OST1, JMT, ACP5,
DOX1, FaTA, AT1G43580, ACX4, FAD8, AT4G05160, KCS15, HTH, AT5G58980, AAE16, AT1G66430, AT4G13050, ILL6, ADS1, MES5, LAG13, AT2G04540, KCS5, AT3G15870, AT1G75000, AT5G38020, ACC1, ACLB-1, KCS11, OPR3,
KCS6, OPR2, DAD1, AT1G06090, BI1, PAS1, HCD1, LOH2, PEX1, CYP94B3, CER10, HOS3-1, accD, MES8, HPT1, AAE11, AT2G22230, AAE15, ECI1, CAC3, mtACP3, CYP94B1, LIP1, AT5G08415, AAE7,
LAG1, AT1G36580, KCS14, KASI, AT3G15690, FAD7, PEX6, FAH1, OPCL1, ECHIA, ETFALPHA, LOX3, BCCP2, PEX10, PKP-BETA1, DCI1, CHY1, ACLB-2, MES11, LOX2, ADS2, AT5G10160, CYP77A4, AT5G42150, LOX6,
PNC2, CB5-B, LOX1, KCS18, KCS3, AT5G63380, FAD3, MES13, MES12, MES18, CAC2, AOC4, FATB, AT1G80950, TED3, AT2G38010, AT2G45670, FAD2, MES4, ECH2, NOXY2
